GO term: molecular function inhibitor activity
Species: Xenopus laevis
Database: Gene Ontology annotations
Description: A molecular function regulator that inhibits or decreases the activity of its target via non-covalent binding that does not result in covalent modification to the target.
Identifier: GO:0140678
Parent terms: is a molecular function regulator activity
Child terms with annotated genes: enzyme inhibitor activity (140); signaling receptor inhibitor activity (1); ATPase inhibitor activity (4); transcription regulator inhibitor activity (1); transporter inhibitor activity (3)
Aspect: molecular function
Evidence codes: IEA electronic annotation

Genes annotated directly (1):
- wwp2.L (WW domain containing E3 ubiquitin protein ligase 2 L homeolog): enables, IEA

Further genes annotated to more specific terms (149):
a2m.S, a2ml3a.L, ambp.L, anos1.L, anos1.S, anxa1.2.L, anxa1.2.S, anxa1.L, anxa1.S, anxa2.L, anxa2.S, anxa3.L, anxa3.S, aplp2.L, aplp2.S, apov1.2.L, apov1.S, app.L, arpp19.L, arpp19.S, atad3a.L, atad3a.S, atp5if1.L, atp5if1.S, birc7.S,
c3.L, c4a.L, camk2n2.S, cdkn1a.L, cdkn1a.S, cdkn1b.S, cdknx.L, cip2a.L, col6a3.L, col7a1.L, col7a1.S, crim1.L, crim1.S, cst3.L, cst3.S, cst7.L, cst7.S, ctsf.L, ensa.S, fbxo5.L, fbxo5.S, fetub.L, fetub.S, fkbp1a.L, gckr.L,
hexim1.L, hexim1.S, hrg.L, inka1.L, inka1.S, inka2.L, itih2.L, itih2.S, itih5.L, itih5.S, kng1.L, kng1.S, lrpap1.L, lxn.L, lxn.S, mrtfa.L, nedd4l.L, nedd4l.S, oaz1.S, oaz2.S, ovos5d.L, pabir2.L, pabir3.L, pabir3.S, phactr1.L,
phactr2.L, phactr3.L, phactr3.S, pkia.S, pkib.L, pkig.L, pkig.S, pln.L, pln.S, ppp1r11.L, ppp1r11.S, ppp1r14b.L, ppp1r14b.S, ppp1r14c.L, ppp1r17.L, ppp1r1a.L, ppp1r1a.S, ppp1r1b.S, ppp1r1c.L, ppp1r2.L, ppp1r2.S, ppp1r26.L, ppp1r26.S, psmf1.L, rarres1.L,
rarres1.S, scg5.L, serpina1.L, serpina1.S, serpina3.L, serpina3k.L, serpina6.L, serpinb1.L, serpinb1.S, serpinb10.S, serpinb4.L, serpinb5.L, serpinb5.S, serpinb6.L, serpinc1.L, serpinc1.S, serpind1.L, serpind1.S, serpine1.L, serpine2.L, serpine2.S, serpinf1.L, serpinf2.L, serpinf2.S, serpinh1.L,
serpinh1.S, serpini1.L, serpini1.S, serpini2.L, spink2.L, spink2.S, spint1.L, spint2.L, taf3.S, tesc.L, tfpi2.L, tfpi2.S, timp1.L, timp1.S, timp2.L, timp3.L, timp3.S, tinagl1.L, tinagl1.S, wfdc1.L, wfdc1.S, wfikkn2.L, XB22169518.L, XB5760648.L
